Gene set: Proteins Involved in HPV Infection
Species: Homo sapiens
Database: Enrichr library Elsevier Pathway Collection
Set type: genes taking part in a curated pathway
Resource: http://www.transgene.ru/disease-pathways/

Genes (19):
CDKN2A TLR4 IL6 TP53 RB1 MIR125B1 S100A10 PML ITGA6 DNM2 SLPI LTF HMGB2 DNM1 MIR218-1 SLC7A5 DEFA5 PGR TGFB1
